Disease: pancreatitis
Species: Homo sapiens
Database: Rat Genome Database disease ontology annotations
Description: A pancreas disease that is characterized by inflammation of the pancreas.
Identifier: DOID:4989
Synonyms: pancreatitides
Parent terms: is a pancreas disease; is a Inflammation
Child terms with annotated genes: chronic pancreatitis (41); acute pancreatitis (85); alcoholic pancreatitis (6); Experimental Pancreatitis (45)
Evidence codes: EXP inferred from experiment; IAGP association of genotype and phenotype; IDA direct assay; IEP expression pattern; IMP mutant phenotype; ISO sequence orthology; ISS sequence or structural similarity

Genes annotated directly (123):
- FGA (fibrinogen alpha chain): ISO PMID:19954227
- CFTR (CF transmembrane conductance regulator): EXP from CTD PMID:18360295; IAGP from ClinVar PMID:12820707
- ALAS2 (5'-aminolevulinate synthase 2): IAGP from ClinVar
- CCK (cholecystokinin): EXP from CTD PMID:16187300
- RHOB (ras homolog family member B): IAGP from ClinVar PMID:25741868
- CNR2 (cannabinoid receptor 2): EXP from CTD PMID:17484889; ISO PMID:19070664
- CCL5 (C-C motif chemokine ligand 5): IAGP PMID:16614115; ISO PMID:16843865
- CASP12 (caspase 12 (gene/pseudogene)): ISO PMID:16574987
- HSP90AB1 (heat shock protein 90 alpha family class B member 1): ISO PMID:19346995
- SBDS (SBDS ribosome maturation factor): IAGP from ClinVar PMID:12496757
- DUSP6 (dual specificity phosphatase 6): ISO PMID:11027531
- MIR141 (microRNA 141): EXP from CTD PMID:27840954
- MIR217 (microRNA 217): EXP from CTD PMID:27840954
- CEL (carboxyl ester lipase): ISS from MouseDO
- MIR181D (microRNA 181d): EXP from CTD PMID:27840954
- SELL (selectin L): ISO PMID:16214426
- MIR20B (microRNA 20b): EXP from CTD PMID:27840954
- CLDN2 (claudin 2): EXP from CTD PMID:23143602
- MIR200A (microRNA 200a): EXP from CTD PMID:27840954
- BDKRB2 (bradykinin receptor B2): ISO PMID:7791078
- MIR27A (microRNA 27a): EXP from CTD PMID:27840954
- IL15 (interleukin 15): ISO PMID:20332642
- MIR609 (microRNA 609): EXP from CTD PMID:27840954
- IL13 (interleukin 13): IEP PMID:20100461; ISO PMID:20100461
- TLR3 (toll like receptor 3): ISO PMID:21342497
- TMEM67 (transmembrane protein 67): IAGP from ClinVar PMID:19466712
- PTGS2 (prostaglandin-endoperoxide synthase 2): EXP from CTD PMID:19820421 | onset, ISO PMID:21372163
- TACR1 (tachykinin receptor 1): ISO PMID:16369913; ISO PMID:18580444
- FDX1 (ferredoxin 1): ISO PMID:12709512
- PRSS2 (serine protease 2): ISO PMID:9688663
- PDGFB (platelet derived growth factor subunit B): IEP PMID:21750433
- HGF (hepatocyte growth factor): EXP from CTD PMID:14751415
- CASP3 (caspase 3): ISO PMID:16574987
- MIR192 (microRNA 192): EXP from CTD PMID:27840954
- MIR182 (microRNA 182): EXP from CTD PMID:27840954
- IKBKB (inhibitor of nuclear factor kappa B kinase subunit beta): treatment, ISO PMID:17525799
- MIR379 (microRNA 379): EXP from CTD PMID:27840954
- DUSP10 (dual specificity phosphatase 10): ISO PMID:11027531
- MIR548B (microRNA 548b): EXP from CTD PMID:27840954
- SRF (serum response factor): ISO PMID:16894357
- XDH (xanthine dehydrogenase): ISO PMID:14728722
- SPINK1 (serine peptidase inhibitor Kazal type 1): EXP from CTD PMID:23143602; IAGP from ClinVar PMID:10691414; IMP PMID:8674801
- TLR2 (toll like receptor 2): ISO PMID:19260515
- CNR1 (cannabinoid receptor 1): EXP from CTD PMID:17484889
- MT-ATP8 (mitochondrially encoded ATP synthase 8): susceptibility, ISO PMID:19759059
- PPP3CA (protein phosphatase 3 catalytic subunit alpha): EXP from CTD PMID:22952646
- MIR181C (microRNA 181c): EXP from CTD PMID:27840954
- MIR130B (microRNA 130b): EXP from CTD PMID:27840954
- MIR200C (microRNA 200c): EXP from CTD PMID:27840954
- MIR22 (microRNA 22): EXP from CTD PMID:27840954
- SERPINA1 (serpin family A member 1): ISO PMID:12770935
- TLR4 (toll like receptor 4): ISO PMID:19201771; ISO PMID:19260515
- PDGFA (platelet derived growth factor subunit A): ISO PMID:16601314
- CAMP (cathelicidin antimicrobial peptide): ISO PMID:26370175
- TRPV1 (transient receptor potential cation channel subfamily V member 1): EXP from CTD PMID:17698068
- VCAM1 (vascular cell adhesion molecule 1): IEP PMID:12923961
- CTSL (cathepsin L): ISO PMID:19805911
- MIR216B (microRNA 216b): EXP from CTD PMID:27840954
- CD14 (CD14 molecule): ISO PMID:19201771
- ALB (albumin): EXP from CTD PMID:17169977
- IL18 (interleukin 18): ISO PMID:19238530 | treatment, ISO PMID:23983797
- CTRB1 (chymotrypsinogen B1): ISO PMID:1716058
- MIR532 (microRNA 532): EXP from CTD PMID:27840954
- MIR15A (microRNA 15a): EXP from CTD PMID:27840954
- ADCY3 (adenylate cyclase 3): IAGP from ClinVar PMID:25741868
- MIR130A (microRNA 130a): EXP from CTD PMID:27840954
- CCL2 (C-C motif chemokine ligand 2): IMP PMID:16284287; ISO PMID:18297440; ISO PMID:19111613
- SLC9A1 (solute carrier family 9 member A1): IAGP from ClinVar
- MIR30A (microRNA 30a): EXP from CTD PMID:27840954
- NBAS (NBAS subunit of NRZ tethering complex): IAGP from ClinVar PMID:25741868
- DNM1L (dynamin 1L): IAGP from ClinVar PMID:20696759
- PPARG (peroxisome proliferator activated receptor gamma): ISO PMID:18583255
- MIR30B (microRNA 30b): EXP from CTD PMID:27840954
- EGF (epidermal growth factor): IEP PMID:20127414
- SERPING1 (serpin family G member 1): treatment, IDA PMID:9176084
- BNIP3L (BCL2 interacting protein 3 like): ISO PMID:14530762
- FGB (fibrinogen beta chain): ISO PMID:19954227
- ICAM1 (intercellular adhesion molecule 1): IEP PMID:12923961 | treatment, ISO PMID:23125085
- DUSP1 (dual specificity phosphatase 1): ISO PMID:11027531
- MIR200B (microRNA 200b): EXP from CTD PMID:27840954
- MIR361 (microRNA 361): EXP from CTD PMID:27840954
- MIR429 (microRNA 429): EXP from CTD PMID:27840954
- LRBA (LPS responsive beige-like anchor protein): IAGP from ClinVar PMID:25741868
- MIR31 (microRNA 31): EXP from CTD PMID:27840954
- ITGB2 (integrin subunit beta 2): ISO PMID:22490516
- NOD2 (nucleotide binding oligomerization domain containing 2): ISO PMID:20442679
- INS (insulin): EXP from CTD PMID:17163263
- MIR216A (microRNA 216a): EXP from CTD PMID:27840954
- MIR335 (microRNA 335): EXP from CTD PMID:27840954
- EGR1 (early growth response 1): ISO PMID:16124058
- MIR27B (microRNA 27b): EXP from CTD PMID:27840954
- HTR2A (5-hydroxytryptamine receptor 2A): ISO PMID:16183055
- MAP2K1 (mitogen-activated protein kinase kinase 1): severity, ISO PMID:28090569
- SST (somatostatin): EXP from CTD PMID:7911442
- MIR100 (microRNA 100): EXP from CTD PMID:27840954
- MIR29C (microRNA 29c): EXP from CTD PMID:27840954
- KLK1 (kallikrein 1): ISO PMID:12770935
- MIR29A (microRNA 29a): EXP from CTD PMID:27840954
- MIR375 (microRNA 375): EXP from CTD PMID:27840954
- IL1B (interleukin 1 beta): ISO PMID:23070084
- HLA-DRB1 (major histocompatibility complex, class II, DR beta 1): EXP from CTD PMID:25217962
- CPA1 (carboxypeptidase A1): IAGP from ClinVar PMID:23955596; ISS from MouseDO
- MIR215 (microRNA 215): EXP from CTD PMID:27840954
- FGG (fibrinogen gamma chain): ISO PMID:19954227
- KCNQ2 (potassium voltage-gated channel subfamily Q member 2): IAGP from ClinVar PMID:12742592
- PRSS1 (serine protease 1): EXP from CTD PMID:23143602; ISO PMID:9688663 | susceptibility, IAGP PMID:8841182
- PARP1 (poly(ADP-ribose) polymerase 1): EXP from CTD PMID:16127429
- MIR214 (microRNA 214): EXP from CTD PMID:27840954
- CTRB2 (chymotrypsinogen B2): ISO PMID:1716058
- HLA-DQA1 (major histocompatibility complex, class II, DQ alpha 1): EXP from CTD PMID:25217962
- MIR148A (microRNA 148a): EXP from CTD PMID:27840954
- LEPR (leptin receptor): ISO PMID:21836382
- MIR183 (microRNA 183): EXP from CTD PMID:27840954
- MIR150 (microRNA 150): EXP from CTD PMID:27840954
- LPL (lipoprotein lipase): EXP from CTD PMID:18936103; IAGP from ClinVar PMID:25741868
- MIR155 (microRNA 155): EXP from CTD PMID:27840954
- POLR3A (RNA polymerase III subunit A): IAGP from ClinVar PMID:25741868
- TAC1 (tachykinin precursor 1): ISO PMID:16369913
- MPO (myeloperoxidase): EXP from CTD PMID:16440434
- SMO (smoothened, frizzled class receptor): ISO PMID:20062892
- MIR376C (microRNA 376c): EXP from CTD PMID:27840954
- MET (MET proto-oncogene, receptor tyrosine kinase): ISO PMID:11737224
- NUPR1 (nuclear protein 1, transcriptional regulator): EXP from CTD PMID:16822955

Further genes annotated to more specific terms (103):
ADCYAP1, AGER, APOA4, ARF1, ARG1, ATP2A2, BAD, BCL2L1, BECN1, BIRC5, BMI1, BMP15, BTG2, C5, C5AR1, CA1, CA2, CALCA, CBS, CD163, CD46, CD59, CDKN1A, CELP, CFTR-AS1,
COL1A1, CTRC, CTSB, CX3CL1, CXCL1, CXCL2, CYGB, DLL1, DMD, DNASE1L3, EDNRA, ELANE, EXTL3, F3, F7, FAS, FASLG, FGF21, GLI1, GSS, HLA-DQB1, HMGB1, HSPA5, IFNG, IKBKG,
IL10, IL17A, IL1RN, IL4, IL6, IRF9, JAG1, JAK1, KIT, KMO, KRAS, LAMP2, LEP, LOC111674472, LOC111674475, MAP1LC3A, MDM2, MIF, MMP2, MTNR1B, NFKBIA, NGF, NGFR, NOS1, NOS2,
NQO1, PDX1, PROC, PROCR, PTAFR, PTCH1, PTHLH, REG1A, REG3A, RELA, RNF2, SAR1B, SELP, SERPINC1, SERPINE1, SERPINF1, SERPINF2, TBXA2R, TBXAS1, TGFB1, TLR9, TNF, TNFRSF1A, TNFRSF1B, TRB,
TREM1, UGT1A7, VWF
